abnormal neck morphology
Mus musculus, Mouse Genome Informatics, Mammalian Phenotype annotations of single-gene genotypes

any structural anomaly of the part of body by which the head is connected to the trunk extending from the base of the cranium to the top of the shoulders

Identifier: MP:0012719
Parent terms: is a growth/size/body region phenotype
Child terms with annotated genes: abnormal throat morphology (7); elongated neck (2); short neck (2); absent neck (1); abnormal nuchal region morphology (10); abnormal neck muscle morphology (6)

Genes whose perturbation gives this phenotype (1):
- Cilk1 (ciliogenesis associated kinase 1): Cilk1<tm1.1Zfu>/Cilk1<tm1.1Zfu> PMID:29098359

Further genes annotated to more specific terms (26):
- Casz1 (castor zinc finger 1)
- Sox2 (SRY (sex determining region Y)-box 2)
- Mbd4 (methyl-CpG binding domain protein 4)
- Sall3 (spalt like transcription factor 3)
- Svep1 (sushi, von Willebrand factor type A, EGF and pentraxin domain containing 1)
- can (cartilage anomaly)
- Akap13 (A kinase anchor protein 13)
- Dmd (dystrophin, muscular dystrophy)
- zoef
- Myog (myogenin)
- Cdk13 (cyclin dependent kinase 13)
- Hoxa3 (homeobox A3)
- Tbx1 (T-box 1)
- cerbo
- Ift122 (intraflagellar transport 122)
- crf25
- nevo
- Tshz1 (teashirt zinc finger family member 1)
- Dsg3 (desmoglein 3)
- Edn1 (endothelin 1)
- Foxc1 (forkhead box C1)
- Gtf2ird1 (general transcription factor II I repeat domain-containing 1)
- Adam17 (a disintegrin and metallopeptidase domain 17)
- Mymx (myomixer, myoblast fusion factor)
- Gli3 (GLI-Kruppel family member GLI3)
- Nprl3 (nitrogen permease regulator-like 3)
